Organism: Caenorhabditis elegans
Source: Gene Ontology annotations
Aspect: biological process
Evidence codes: IEA electronic annotation

Genes annotated directly: involved in, IEA (4):
- gpd-4
- gpd-1
- gpd-2
- gpd-3

Further genes annotated to more specific terms (4):
- F08F8.7 (Ribulose-phosphate 3-epimerase)
- rpia-1 (Probable-ribose 5-phosphate isomerase)
- tald-1 (Transaldolase)
- tpi-1 (Triosephosphate isomerase)

GO term: glyceraldehyde-3-phosphate metabolic process
The chemical reactions and pathways involving glyceraldehyde-3-phosphate, an important intermediate in glycolysis.
Identifier: GO:0019682
Synonyms: glyceraldehyde 3-phosphate metabolic process; glyceraldehyde 3-phosphate metabolism; glyceraldehyde-3-phosphate metabolism
Parent terms: is a aldehyde metabolic process; is a organophosphate metabolic process; is a carbohydrate derivative metabolic process
Child terms with annotated genes: pentose-phosphate shunt, non-oxidative branch (3); glyceraldehyde-3-phosphate biosynthetic process (1)
